Organism: Saccharomyces cerevisiae S288C
Source: Saccharomyces Genome Database phenotype annotations

Genes whose perturbation gives this phenotype (1):
- MCK1 (serine/threonine/tyrosine protein kinase MCK1): null, classical genetics, alpha-factor block release, delayed mitotic exit PMID:22918234

Phenotype: cell cycle progression in telophase: delayed
Progression of cells through telophase, the last of the stages of mitosis during M phase of the mitotic cell cycle.
